Compound: GSK614526A
Species: Homo sapiens
Database: DSigDB
Evidence: kinase inhibitor profiling, GSK panel

Targets (5):
- AKT1 (AKT serine/threonine kinase 1): 8.88% of control activity at 1uM
- AKT3 (AKT serine/threonine kinase 3): 9.57% of control activity at 1uM
- IKBKE (inhibitor of nuclear factor kappa B kinase subunit epsilon): 10.42% of control activity at 0.1uM; 1.3% of control activity at 1uM
- PRKCH (protein kinase C eta): 12.92% of control activity at 0.1uM; 3.65% of control activity at 1uM
- PRKX (protein kinase cAMP-dependent X-linked catalytic subunit): 14.62% of control activity at 1uM
